Set: Uterine Smooth Muscle cell - Uterus
Species: Homo sapiens
Database: Enrichr library HuBMAP ASCTplusB augmented 2022
Set type: marker genes of a cell type
Resource: https://hubmapconsortium.github.io/ccf-asct-reporter/

Genes (109):
- AIP (AHR interacting HSP90 co-chaperone)
- TACR2 (tachykinin receptor 2)
- PRNP (prion protein (Kanno blood group))
- DDX54 (DEAD-box helicase 54)
- AQP1 (aquaporin 1 (Colton blood group))
- ITM2B (integral membrane protein 2B)
- TIMP3 (TIMP metallopeptidase inhibitor 3)
- SCARA3 (scavenger receptor class A member 3)
- ZSCAN9 (zinc finger and SCAN domain containing 9)
- TMEM43 (transmembrane protein 43)
- SNX9 (sorting nexin 9)
- ILK (integrin linked kinase)
- TSPAN2 (tetraspanin 2)
- IFFO1 (intermediate filament family orphan 1)
- ALDH
- TGFBR2 (transforming growth factor beta receptor 2)
- IRAG1 (inositol 1,4,5-triphosphate receptor associated 1)
- TALDO1 (transaldolase 1)
- GTF2IP1 (general transcription factor IIi pseudogene 1)
- CAB39L (calcium binding protein 39 like)
- CTSL (cathepsin L)
- CRTAP (cartilage associated protein)
- SYTL4 (synaptotagmin like 4)
- NPTN (neuroplastin)
- MYH11 (myosin heavy chain 11)
- CLU (clusterin)
- CRIP2 (cysteine rich protein 2)
- SYNM (synemin)
- TROPOMYOSIN
- MAOA (monoamine oxidase A)
- DES (desmin)
- DSTN (destrin, actin depolymerizing factor)
- IQGAP1 (IQ motif containing GTPase activating protein 1)
- SULF2 (sulfatase 2)
- STARD10 (StAR related lipid transfer domain containing 10)
- PGR (progesterone receptor)
- ISCU (iron-sulfur cluster assembly enzyme)
- CDH13 (cadherin 13)
- YWHAH (tyrosine 3-monooxygenase/tryptophan 5-monooxygenase activation protein eta)
- NR1H2 (nuclear receptor subfamily 1 group H member 2)
- MYLK (myosin light chain kinase)
- RPP25L (ribonuclease P/MRP subunit p25 like)
- ACTG2 (actin gamma 2, smooth muscle)
- CST3 (cystatin C)
- MGLL (monoglyceride lipase)
- MYO1C (myosin IC)
- FAM107A (family with sequence similarity 107 member A)
- RHOC (ras homolog family member C)
- ST6GAL1 (ST6 beta-galactoside alpha-2,6-sialyltransferase 1)
- PBX1 (PBX homeobox 1)
- RAB23 (RAB23, member RAS oncogene family)
- SRSF4 (serine and arginine rich splicing factor 4)
- THY1 (Thy-1 cell surface antigen)
- YAP1 (Yes1 associated transcriptional regulator)
- CKB (creatine kinase B)
- GPD1L (glycerol-3-phosphate dehydrogenase 1 like)
- DPH7 (diphthamide biosynthesis 7)
- CNN1 (calponin 1)
- IL4R (interleukin 4 receptor)
- OS9 (OS9 endoplasmic reticulum lectin)
- PTPRB (protein tyrosine phosphatase receptor type B)
- STOM (stomatin)
- FHL1 (four and a half LIM domains 1)
- RFX2 (regulatory factor X2)
- CD59 (CD59 molecule (CD59 blood group))
- PARVA (parvin alpha)
- MXRA7 (matrix remodeling associated 7)
- NFASC (neurofascin)
- MSRB3 (methionine sulfoxide reductase B3)
- CALD1 (caldesmon 1)
- FLNA (filamin A)
- AEBP1 (AE binding protein 1)
- TPM2 (tropomyosin 2)
- SPOUT1 (SPOUT domain containing methyltransferase 1)
- CLIC4 (CLIC family member 4)
- CALDESMON
- GSTP1 (glutathione S-transferase pi 1)
- ATP2B4 (ATPase plasma membrane Ca2+ transporting 4)
- CIB1 (calcium and integrin binding 1)
- S1PR1 (sphingosine-1-phosphate receptor 1)
- BAG2 (BAG cochaperone 2)
- HLA-E (major histocompatibility complex, class I, E)
- JAZF1 (JAZF zinc finger 1)
- HEBP2 (heme binding protein 2)
- PALLD (palladin, cytoskeletal associated protein)
- ST6GALNAC6 (ST6 N-acetylgalactosaminide alpha-2,6-sialyltransferase 6)
- ZBTB17 (zinc finger and BTB domain containing 17)
- TMEM123 (transmembrane protein 123)
- CCDC3 (coiled-coil domain containing 3)
- CALPONIN
- TMEM47 (transmembrane protein 47)
- CD34 (CD34 molecule)
- KCNMA1 (potassium calcium-activated channel subfamily M alpha 1)
- KIF1C (kinesin family member 1C)
- SARS1 (seryl-tRNA synthetase 1)
- CLIC2 (CLIC family member 2)
- a smooth muscle actin
- KDR (kinase insert domain receptor)
- WDR1 (WD repeat domain 1)
- RALY (RALY heterogeneous nuclear ribonucleoprotein)
- PTPRA (protein tyrosine phosphatase receptor type A)
- TLN1 (talin 1)
- CHMP3 (charged multivesicular body protein 3)
- TAGLN (transgelin)
- ERCC1 (ERCC excision repair 1, endonuclease non-catalytic subunit)
- ACTA2 (actin alpha 2, smooth muscle)
- RGS5 (regulator of G protein signaling 5)
- TNS1 (tensin 1)
- CAST (calpastatin)
